# DLX3 (distal-less homeobox 3)

Organism: Homo sapiens
Source: ChEA3 tissue library, muscle
Content: genes co-expressed with the factor in samples of this tissue

Co-expressed genes (300):
C10orf55, CAV1, KRT8P14, ZNF474, LCE3A, FERMT3, HMGB3P7, DEPDC7, SEMA7A, ANXA2, TRAM1L1, FYN, SHF, ALDH1A1, TMT1B, KPRP, EPS8, WDFY2, LSP1, C1GALT1, CAPSL, S100A16, ZNF668, CHST3, ADAMTSL1,
CCDC188, HHAT, PLEKHA6, STARD13, HOXC11, ANTXR1, THSD1, CLIC4, CD82, TTC24, TBC1D2, SARDH, CPPED1, RTL10, CATSPER1, CDC42SE1, PORCN, S100A5, BCL2L1, ALPL, FADS3, MAP1A, CNN3, AC010878.3, FTSJ1,
NRXN2, RASA1, DBH, KCNH1, DNAJB4, BIN3, IFITM10, LMO7, FAM3C2P, LFNG, TUBA1A, SCN8A, RP11-729L2.2, C9, PPM1F, SH2B3, GRAMD2B, MOB1B, CAVIN2, RP11-1K3.1, RP11-488L18.4, KRTAP1-5, HOXC13, CHRNA1, HEYL,
AC009237.17, AC009238.7, MICAL1, DMBT1, MSGN1, RPTN, TBC1D19, FRMD7, AK5, PLAU, HOXC12, WWTR1, ELOCP14, ELOCP7, PDGFC, ADRA2C, PNPLA3, RDH5, PGF, DYNC1I2, ELAVL2, TMEM169, VN2R19P, PAQR5, CUZD1,
SMIM3, PURB, ZSCAN23, H2BP2, CCDC89, MYBL1, IL21R, POU3F1, TUBB6, HOXB7, AHRR, RP11-342F17.2, TGFBI, SIX2, RGMB, RP1-261G23.4, NTM, PLIN3, TMF1P1, CST6, RP11-347H15.2, VAX2, RP11-589N15.1, DNAJB5P1, TMCC1P1,
LONRF2P2, EXOC5P1, MARK3P3, RETN, IGFBPL1, CYP2D7, PCMTD1P7, OR7E148P, AC006427.2, RP11-259P6.3, PRSS57, RP11-511I11.1, OLFML3, STYK1, CDH15, SFXN3, PON2, PDLIM4, GALNT7, RP5-874C20.8, F9, TRGV10, CH507-42P11.2, FDXACB1, PLEKHB2,
PAPSS1, ACTRT3, OR12D1, FN1, FRMPD2B, CTD-2213F21.1, VPS37B, VASH2, FAM3C, XXBAC-BPG248L24.12, CR1L, SCGN, HBZ, GSTA9P, RP11-318A15.7, RP5-1132H15.3, MYOF, XGY1, CDK5R1, GPR153, NES, BCAS1, MYMK, SPATS2L, PEA15,
SRPX2, CCNY, ITGBL1, SMIM21, LDLRAD3, FAM156A, HPCA, TRIM62, JAM3, STK38, AC010522.1, RASA3, AC008522.1, BTN2A3P, LCE3D, CCND1, FMN2, LYPD6B, TAS1R1, RP11-475E11.9, PARVA, CTD-2349B8.1, LZTS1, RHOA, IFFO1,
DDAH2, C6orf15, TNFSF4, DCLK1, PMS2P2, PRUNE2, KLHL35, ABHD2, EPHX3, TRBV8-2, CCDC134, ITGA6, SEPTIN7P3, ITGA3, ATOSB, AL358852.1, PLCB3, RP11-295K3.1, CXXC5, S100A4, NLRP10, ARF6, OR10A3, ATL1, DKK1,
MAP3K7, RP11-301M17.1, AD000671.6, TMEM50A, PABPC5, CAPZA1, PLCB4, PANO1, STK17B, RP11-1113L8.7, PTTG1IP, HOXA10-HOXA9, MRAS, LRRC17, ADGRA1, FOXD4L1, EMB, IL23A, SLC44A2, GPR156, BCL10, PPP1R14B, KIF5B, ABLIM3, MOK,
C8orf44-SGK3, AQP3, SLC31A2, NOG, RASSF4, ADGRF3, MTND3P21, SEC14L2, TGFBR2, F13A1, SERTAD2, PTPN12, FAM24B, CD80, FOLR1, PKP1, MMP11, KLF5, C2CD4B, TRIM16, HOXC6, CDH13, ST8SIA2, ZIC4, RP11-567M21.3,
CCNB3, KNSTRN, ZNF311, TIAM1, CAV2, ERFE, KRT17P2, TEX22, CCNG2, CMKLR1, PLEKHG5, CHST15, ZNF730, AZIN2, SDR16C5, IFFO2, CHST8, SMG8, RPS3P7, KRT80, OXCT2, HES6, DERA, FRMD8, ACTR2
